Diabetes in mother 20110 9
Homo sapiens, Enrichr library UK Biobank GWAS v1

Set type: genes mapped to variants associated with a trait
Resource: https://www.ukbiobank.ac.uk/tag/gwas/

Genes (19):
- ADCY5 (adenylate cyclase 5)
- APOE (apolipoprotein E)
- CCND2 (cyclin D2)
- CDC123 (cell division cycle 123)
- CDKAL1 (CDKAL1 threonylcarbamoyladenosine tRNA methylthiotransferase)
- CDKN2B (cyclin dependent kinase inhibitor 2B)
- DUSP9 (dual specificity phosphatase 9)
- FTO (FTO alpha-ketoglutarate dependent dioxygenase)
- IGF2BP2 (insulin like growth factor 2 mRNA binding protein 2)
- IRS1 (insulin receptor substrate 1)
- KIF11 (kinesin family member 11)
- MPP7 (MAGUK p55 scaffold protein 7)
- SLC12A4 (solute carrier family 12 member 4)
- SLC30A8 (solute carrier family 30 member 8)
- SPPL3 (signal peptide peptidase like 3)
- STARD10 (StAR related lipid transfer domain containing 10)
- TCF7L2 (transcription factor 7 like 2)
- TMEM233 (transmembrane protein 233)
- WFS1 (wolframin ER transmembrane glycoprotein)
